Signature: Bladder_Blaveri05_29genes
Species: Homo sapiens
Database: GeneSigDB
Description: Table 3. Amplifications in the 98 bladder tumors *Based on University of California Santa Cruz human DNA sequence draft ofJuly 2003 freeze. **Clones with amplifications in at least three tumors are shown.
Tissue: Bladder
Study organism: Human
Platform: Custom cDNA Array
Source paper: PMID 16203795, Table11

Genes (18):
ACTN4, CCND1, CDKAL1, DPF1, E2F3, FGF3, FGF4, FRS2, ID4, MDM2, MYCL, PAK1, PCSK7, SFMBT2, SHANK2, SOX4, SPAG1, TNFSF13B
